cell cycle progression: normal
Saccharomyces cerevisiae S288C, Saccharomyces Genome Database phenotype annotations

Progression of cells through the mitotic cell cycle.

Genes whose perturbation gives this phenotype (1):
- LCD1 (Lcd1p): overexpression, classical genetics, alpha-factor block release PMID:11707419; overexpression, classical genetics, nocodazole block release PMID:11707419
